Organism: Macaca mulatta
Source: Gene Ontology annotations
Aspect: biological process
Further genes annotated only to more specific terms: 1469
Evidence codes: IBA biological aspect of ancestor; IEA electronic annotation

Genes annotated directly: involved in, IEA (36):
ADGRE2, ADGRE5, ANKRD24, B7, CARD11, CCL25, CD160, CD28, CD3D, CD79B, CD80, CRYBG2, DNAJA3, IFIH1, IFNGR1, IL16, IL18RAP, JAK2, JAML, KCNH7, KLRC2, KMT2A, LCP2, PRF1, PTPRJ,
PTX3, Q9BDM6, RIGI, SH2D1A, TCF7, TNFAIP3, TNFRSF11A, XRCC6, ZBP1, ZFPM1, ZNF683

Genes annotated directly: involved in, IBA (9):
IRF1, IRF2, IRF3, IRF4, IRF5, IRF6, IRF7, IRF8, IRF9

GO term: immune system process
Any process involved in the development or functioning of the immune system, an organismal system for calibrated responses to potential internal or invasive threats.
Identifier: GO:0002376
Parent terms: is a biological_process
Child terms with annotated genes: leukocyte homeostasis (24); somatic diversification of immune receptors (30); immune effector process (285); activation of immune response (300); myeloid cell homeostasis (65); B cell selection (1); production of molecular mediator of immune response (30); tolerance induction (9); immune system development (69); immune response (1022); antigen processing and presentation (93); lymphocyte costimulation (24); T cell selection (23); leukocyte activation (336); leukocyte migration (144); immunological memory process (2)
